# skeletal system development (GO:0001501)

Organism: Danio rerio
Source: FishEnrichr library GO Biological Process 2018
Set type: genes annotated to a Gene Ontology biological process

Genes (51):
acana acanb acvr2aa acvr2ba akt2 aldh7a1 apc camk1da ccn6 cnbpa col1a1a col1a1b dlx3b dnmt1 edar ednraa ednrab egf fgf3 fgf8a fgfrl1a fgfrl1b fmr1 furina furinb
gcm2 gdf6a hapln2 hapln3 hapln4 hdac1 hoxa4a htt itga5 kif5ba kif5bb lpar1 matn1 mbtps1 mbtps2 ncanb ostn pappa2 pax1b ppib ptk7a rspo2 tmem165 trpm7 unc45a
uxs1
